# protein desuccinylation

Organism: Bos taurus
Source: Gene Ontology annotations
Aspect: biological process
Evidence codes: ISS sequence or structural similarity

The removal of a succinyl group (CO-CH2-CH2-CO) from a residue in a peptide or protein.

Genes annotated directly (1):
- SIRT5 (sirtuin 5): involved in, ISS

Identifier: GO:0036048
Parent terms: is a protein deacylation
Child terms with annotated genes: peptidyl-lysine desuccinylation (1)
